16100004-Table6
Homo sapiens, Harmonizome dataset GeneSigDB Published Gene Signatures

Study: PMID:16100004
Link: http://genesigdb.org/genesigdb/signaturedetail.jsp?signatureId=16100004-Table6
Set type: PubMedID
Association: gene-PubMedID associations by PubMedID of publication reporting gene signature
Measurement: association by data aggregation

Genes (7):
- SCNN1G (sodium channel epithelial 1 subunit gamma)
- RPL23 (ribosomal protein L23)
- ZNF334 (zinc finger protein 334)
- KCNK12 (potassium two pore domain channel subfamily K member 12)
- WDR1 (WD repeat domain 1)
- UTF1 (undifferentiated embryonic cell transcription factor 1)
- PIWIL2 (piwi like RNA-mediated gene silencing 2)
